Organism: Homo sapiens
Source: Enrichr library Jensen DISEASES
Set type: genes associated with a disease
Resource: http://diseases.jensenlab.org/

Genes (17):
PIGP, INS, PHF20, HTR3A, HTR7, GHRL, SPAG7, MIOS, HTR4, CCK, SYMPK, MLN, MRPL28, ATP12A, MLNR, GHSR, REM1

Set: Gastroparesis
